hereditary spastic paraplegia 10
Rattus norvegicus, Alliance of Genome Resources disease annotations

A hereditary spastic paraplegia that has material basis in mutation in the KIF5A gene on chromosome 12q13.

Identifier: DOID:0110763
Synonyms: autosomal dominant spastic paraplegia 10; autosomal dominant spastic paraplegia type 10; spastic paraplegia 10 with or without peripheral neuropathy; SPG10
Parent terms: is a autosomal dominant disease; is a hereditary spastic paraplegia
Evidence codes: IEA electronic annotation

Associated genes (2):
- Kif20a (kinesin family member 20A): implicated via orthology, IEA based on SMY1 (Sce)
- Kif5a (kinesin family member 5A): implicated via orthology, IEA based on KIF5A (Hsa)
